# E2F3 (E2F transcription factor 3) (part 1 of 2)

Organism: Homo sapiens
Source: TFLink, small- and large-scale evidence

Targets (4794):
AAAS, AADAT, AAGAB, AAMDC, AAMP, AAR2, AARS2, AARSD1, AASDH, AATF, ABCA3, ABCA5, ABCB10, ABCB8, ABCB9, ABCC2, ABCC3, ABCC4, ABCD1, ABCE1, ABCF1, ABCF2, ABHD11, ABHD12, ABHD13,
ABHD16A, ABHD18, ABHD2, ABHD5, ABI1, ABI2, ABITRAM, ABL1, ABLIM1, ABRACL, ABRAXAS1, ABRAXAS2, ABT1, ACAA1, ACACA, ACAD10, ACAD9, ACAP3, ACAT2, ACBD3, ACBD4, ACCS, ACER2, ACO2, ACOT7,
ACOT8, ACOX1, ACOX3, ACP2, ACSL4, ACTB, ACTG1, ACTL6A, ACTMAP, ACTN1, ACTN4, ACTR2, ACTR3, ACTR3B, ACTR3C, ACTR5, ACTR6, ACTR8, ACVR1B, ACYP2, ADAM10, ADAM15, ADAM22, ADAM9, ADAMTSL5,
ADAP1, ADAP2, ADAT1, ADAT3, ADD1, ADGRF3, ADGRG6, ADH5, ADIPOR2, ADISSP, ADK, ADNP, ADO, ADORA1, ADRM1, ADSL, AFF1, AFG1L, AFMID, AGAP3, AGBL2, AGFG2, AGK, AGL, AGMO,
AHCYL1, AHCYL2, AHDC1, AHI1, AHSA1, AHSA2P, AIFM1, AIMP1, AIMP2, AIRIM, AK2, AK3, AK4, AK7, AKAP1, AKAP13, AKAP19, AKAP3, AKAP8L, AKAP9, AKIRIN2, AKT2, ALAD, ALCAM, ALDH18A1,
ALDH1A2, ALDH1A3, ALDH1B1, ALDH3A2, ALDH6A1, ALDH7A1, ALDH9A1, ALDOA, ALG1, ALG12, ALG2, ALG3, ALG5, ALKBH1, ALKBH2, ALKBH4, ALKBH8, ALS2, AMACR, AMBRA1, AMD1, AMN1, AMOTL2, AMZ2, ANAPC1,
ANAPC10, ANAPC13, ANAPC15, ANAPC2, ANAPC4, ANAPC5, ANAPC7, ANGEL1, ANKEF1, ANKFY1, ANKLE2, ANKMY1, ANKMY2, ANKRA2, ANKRD10, ANKRD11, ANKRD13D, ANKRD16, ANKRD17, ANKRD18A, ANKRD22, ANKRD23, ANKRD24, ANKRD27, ANKRD28,
ANKRD36B, ANKRD40, ANKRD49, ANKRD63, ANKS1A, ANKS3, ANKS4B, ANKS6, ANKZF1, ANLN, ANO10, ANO8, ANP32B, ANTKMT, ANXA2, AOPEP, AOX1, AP1AR, AP1B1, AP1G1, AP1G2, AP1M1, AP1M2, AP1S1, AP2B1,
AP2S1, AP3B1, AP3B2, AP3D1, AP3S1, AP3S2, AP4B1, AP4M1, APBB3, APC, APEX1, APH1B, API5, APLP2, APOH, APOL2, APPL2, APRT, APTX, AQR, ARAF, ARAP1, ARB2A, AREG, ARF4,
ARFGAP2, ARFGEF1, ARFGEF2, ARFIP2, ARG2, ARHGAP26, ARHGAP29, ARHGAP40, ARHGAP5, ARHGDIG, ARHGEF1, ARHGEF12, ARHGEF37, ARHGEF38, ARHGEF39, ARHGEF7, ARID1A, ARID1B, ARID3A, ARID4A, ARID4B, ARIH1, ARL1, ARL14EP, ARL2,
ARL2-SNX15, ARL4A, ARL5A, ARL6IP1, ARL8B, ARMC1, ARMC2, ARMC6, ARMC7, ARMCX5, ARMH3, ARMH4, ARPC3, ARPC4, ARPC4-TTLL3, ARPC5L, ARPIN, ARPIN-AP3S2, ARPP19, ARRB2, ARSL, ASAH1, ASAP3, ASB1, ASB3,
ASB4, ASB7, ASCC3, ASDURF, ASF1B, ASH1L, ASH2L, ASIC1, ASL, ASNS, ASNSD1, ASPHD2, ASRGL1, ASXL1, ASXL2, ATAD2, ATAD3A, ATAD3B, ATAD5, ATAT1, ATE1, ATF1, ATF5, ATF7-NPFF, ATF7IP,
ATG10, ATG101, ATG13, ATG2A, ATG3, ATG4B, ATG4C, ATG5, ATG9A, ATIC, ATL1, ATL2, ATM, ATOSA, ATOX1, ATP10B, ATP13A1, ATP13A3, ATP1A1, ATP1B1, ATP1B3, ATP23, ATP2B1, ATP5F1A, ATP5F1C,
ATP5IF1, ATP5MC2, ATP5ME, ATP5MJ, ATP5PD, ATP5PO, ATP6AP1, ATP6AP2, ATP6V0A2, ATP6V0B, ATP6V0C, ATP6V0D1, ATP6V0E2, ATP6V1B2, ATP6V1C1, ATP6V1D, ATP6V1G2, ATP6V1G2-DDX39B, ATP8A1, ATP8B3, ATP9B, ATPAF2, ATRIP, ATRX, ATXN10,
ATXN2L, ATXN7, ATXN7L3, AUP1, AURKA, AURKAIP1, AURKB, AVPI1, AXDND1, AXIN1, AZI2, AZIN2, B2M, B3GALNT2, B3GNT4, B4GALNT1, B4GALT1, B4GALT2, B4GALT3, B4GAT1, B9D1, BABAM1, BACE1, BAG3, BAG5,
BAHCC1, BAIAP2L1, BAIAP3, BANF1, BANP, BAP1, BAP18, BARHL1, BAZ1B, BBIP1, BBS1, BBS2, BBS4, BBS7, BCAP29, BCAP31, BCAR3, BCAS2, BCAS3, BCAT1, BCAT2, BCL2L1, BCL2L13, BCL2L2, BCL7B,
BCL9, BCLAF1, BCORL1, BDH2, BECN1, BFSP1, BHLHE40, BHLHE41, BICD2, BIN1, BIN3, BIRC2, BIRC3, BIRC5, BIRC6, BKGD, BLM, BLOC1S1, BLOC1S2, BLOC1S6, BLTP1, BLVRA, BMAL2, BMPR1A, BMS1,
BNIP2, BNIP3L, BOD1L1, BOLA1, BORA, BORCS7, BORCS7-ASMT, BORCS8, BPGM, BPHL, BPNT1, BPNT2, BRAF, BRAP, BRCA1, BRD3, BRF1, BRI3, BRIP1, BRK1, BRME1, BRPF1, BRPF3, BRWD1, BSCL2,
BSN, BTAF1, BTBD10, BTBD6, BTD, BTG1, BTK, BTRC, BUB3, BUD31, BYSL, BZW2, C11orf24, C11orf52, C11orf65, C11orf91, C11orf98, C12orf43, C12orf60, C12orf76, C15orf61, C16orf46, C17orf100, C17orf75, C18orf21,
C19orf25, C19orf38, C19orf44, C19orf53, C19orf73, C1D, C1GALT1C1L, C1orf159, C1orf174, C1orf21, C1orf210, C1orf35, C1orf53, C1orf74, C1QTNF2, C1QTNF6, C1RL, C20orf96, C21orf58, C22orf39, C2CD2L, C2CD3, C2CD5, C2orf15, C2orf42,
C2orf68, C2orf69, C2orf81, C2orf92, C3orf38, C3orf52, C4orf33, C4orf36, C5orf15, C5orf34, C6orf132, C6orf136, C6orf52, C6orf62, C6orf89, C7orf25, C8G, C9orf40, C9orf43, C9orf72, CA11, CA13, CA2, CABCOCO1, CABLES2,
CACFD1, CACHD1, CACNA2D4, CALCOCO1, CALM1, CALM2, CALM3, CALR3, CALU, CAMK2N1, CAMK2N2, CAMKK2, CAMKMT, CAMTA1, CAMTA2, CAND1, CANT1, CANX, CAPG, CAPN10, CAPN7, CAPNS1, CAPRIN2, CAPS2, CAPZA1,
CAPZA2, CARD14, CARD8, CARHSP1, CARINH, CARNMT1, CARS2, CASC3, CASD1, CASKIN2, CASP10, CASP3, CASP4, CASP6, CASP9, CAST, CASTOR3P, CASZ1, CAV2, CBFA2T2, CBFB, CBL, CBLL1, CBLN3, CBX1,
CBX5, CBX8, CC2D1A, CC2D1B, CC2D2B, CCAR2, CCDC107, CCDC117, CCDC12, CCDC121, CCDC122, CCDC124, CCDC126, CCDC127, CCDC134, CCDC136, CCDC138, CCDC14, CCDC142, CCDC150, CCDC157, CCDC159, CCDC163, CCDC171, CCDC174,
CCDC18, CCDC25, CCDC28A, CCDC28A-AS1, CCDC30, CCDC32, CCDC34, CCDC42, CCDC47, CCDC51, CCDC66, CCDC71, CCDC71L, CCDC77, CCDC83, CCDC86, CCDC87, CCDC88A, CCDC88B, CCDC9, CCDC90B, CCDC91, CCDC97, CCHCR1, CCM2,
CCN1, CCNA2, CCNB1, CCNB1IP1, CCND3, CCNDBP1, CCNF, CCNH, CCNI, CCNL1, CCP110, CCS, CCSAP, CCSER1, CCT2, CCT6A, CCT6B, CCT7, CCZ1, CCZ1B, CD274, CD2BP2, CD320, CD70, CD82,
CDC123, CDC23, CDC26, CDC34, CDC37, CDC40, CDC42, CDC42BPA, CDC42BPG, CDC42SE1, CDC45, CDC50A, CDC6, CDC73, CDCA2, CDCA3, CDCA4, CDCA5, CDCA7, CDCA8, CDH15, CDHR2, CDHR3, CDIN1, CDK1,
CDK11B, CDK12, CDK14, CDK18, CDK19, CDK2, CDK20, CDK2AP2, CDK4, CDK5, CDK5RAP1, CDK5RAP2, CDK5RAP3, CDK6, CDK7, CDK8, CDKAL1, CDKL1, CDKL3, CDKN1A, CDKN2A, CDKN2C, CDKN2D, CDON, CDPF1,
CDR2, CDS2, CDT1, CEBPA, CELF1, CENATAC, CENPA, CENPF, CENPL, CENPO, CENPT, CENPX, CEP104, CEP120, CEP131, CEP135, CEP152, CEP170B, CEP192, CEP20, CEP290, CEP350, CEP41, CEP55, CEP63,
CEP68, CEP70, CEP76, CEP89, CERCAM, CERS5, CERT1, CETN2, CFAP184, CFAP20, CFAP210, CFAP298, CFAP298-TCP10L, CFAP410, CFAP43, CFAP58, CFAP61, CFAP68, CFAP69, CFAP73, CFL1, CGGBP1, CGRRF1, CHAC1, CHAF1A,
CHAF1B, CHCHD2, CHCHD3, CHCHD5, CHCT1, CHD1, CHD1L, CHD2, CHD6, CHD8, CHD9, CHDH, CHEK1, CHFR, CHIT1, CHLSN, CHM, CHMP1B, CHMP4A, CHMP4B, CHN2, CHST12, CHST7, CHSY1, CHTF8,
CHTOP, CIAO1, CIAO2A, CIB2, CILK1, CIMIP6, CINP, CIP2A, CIPC, CIRBP, CISH, CKAP2, CKAP5, CKB, CKLF, CKLF-CMTM1, CLASP1, CLASRP, CLCN3, CLCN6, CLDN7, CLDND1, CLEC16A, CLHC1, CLIC1,
CLIC4, CLIP1, CLK1, CLN5, CLN6, CLN8, CLNS1A, CLP1, CLPP, CLSPN, CLTA, CLTC, CLTCL1, CLUH, CMC1, CMC4, CMSS1, CMTM8, CMTR1, CMTR2, CNBP, CNDP2, CNEP1R1, CNGA1, CNIH1,
CNIH4, CNKSR1, CNNM2, CNNM3, CNNM4, CNOT10, CNOT11, CNOT12, CNOT7, CNOT8, CNOT9, CNPY2, CNPY4, CNTLN, CNTNAP2, CNTRL, CNTROB, COA1, COA4, COA5, COA7, COA8, COG1, COG2, COG3,
COG6, COG7, COG8, COIL, COL16A1, COLGALT1, COMMD10, COMMD2, COMMD6, COMMD8, COMMD9, COP1, COPA, COPE, COPS3, COPS4, COPS5, COPS6, COPS7A, COPS7B, COPS9, COPZ1, COQ10A, COQ10B, COQ3,
COQ4, COQ6, COQ7, CORO1C, CORO7, CORO7-PAM16, COX10, COX14, COX16, COX17, COX19, COX20, COX7A2L, COX7B, COX7C, COX8A, COXFA4, CPAP, CPD, CPEB4, CPNE8, CPOX, CPSF1, CPSF2, CPSF3,
CPT2, CRACD, CRACR2B, CRADD, CRAMP1, CRAT, CRB3, CRCP, CREB3L4, CREBZF, CRELD2, CREM, CRIPAK, CRIPT, CRLF1, CRLS1, CRNKL1, CRTAP, CRY1, CRY2, CRYBG2, CRYL1, CRYM, CRYZL1, CSDE1,
CSF1, CSGALNACT2, CSNK1D, CSNK1G1, CSPP1, CSTF1, CSTF2, CTDNEP1, CTDP1, CTDSP2, CTDSPL2, CTH, CTNNA1, CTNNB1, CTNNBIP1, CTNND1, CTR9, CTSA, CTSV, CTTN, CUEDC1, CUEDC2, CUL1, CUL2, CUL3,
CUL4A, CUL9, CUTA, CUX1, CWC15, CWC22, CWC27, CWF19L1, CXorf58, CXXC1, CYB561A3, CYB561D1, CYB5D2, CYB5R4, CYBA, CYC1, CYCS, CYFIP1, CYP1A1, CYP2R1, CYP2S1, CYP2U1, CYP46A1, CYP4F12, CYREN,
CYRIB, CYTH1, CZIB, DAB1, DACT3, DALRD3, DAP3, DAPK3, DARS2, DAXX, DAZAP2, DBP, DCAF11, DCAF13, DCAF16, DCAF7, DCAF8, DCBLD1, DCBLD2, DCK, DCLRE1B, DCLRE1C, DCTN1, DCTN4, DCTN5,
DCTPP1, DCUN1D3, DCUN1D4, DCUN1D5, DCXR, DDA1, DDB2, DDHD2, DDR1, DDX1, DDX11, DDX18, DDX19B, DDX24, DDX31, DDX39A, DDX39B, DDX42, DDX49, DDX50, DDX51, DDX54, DEAF1, DEDD, DEDD2,
DEGS1, DEGS2, DEK, DELE1, DENND11, DENND2B, DENND3, DENND4A, DENND4C, DENR, DEPDC4, DEPDC7, DEPTOR, DERL1, DERL3, DERPC, DESI2, DFFB, DGAT1, DGAT2, DGCR8, DGKG, DGKH, DGLUCY, DHDDS,
DHFR, DHFR2, DHODH, DHPS, DHRS1, DHRS12, DHRS13, DHRS4L2, DHX16, DHX29, DHX30, DHX33, DHX35, DHX36, DHX38, DHX40, DHX8, DIAPH1, DICER1, DIPK2A, DIS3, DISP2, DISP3, DIXDC1, DKC1,
DKKL1, DLAT, DLD, DLEU1, DLG2, DLGAP4, DLGAP5, DLL1, DLL4, DLST, DLX6, DMAP1, DMC1, DMPK, DMRT2, DMTF1, DMXL1, DMXL2, DNA2, DNAAF10, DNAAF19, DNAAF3, DNAAF6, DNAAF8, DNAH2,
DNAI1, DNAI4, DNAJA4, DNAJB1, DNAJB12, DNAJB5, DNAJB6, DNAJB9, DNAJC16, DNAJC17, DNAJC18, DNAJC19, DNAJC2, DNAJC21, DNAJC28, DNAJC3, DNASE2, DNM1, DNM1L, DNM2, DNMT1, DNTTIP2, DOC2A, DOCK8, DOHH,
DOLPP1, DPAGT1, DPCD, DPF1, DPH5, DPM1, DPP9, DPY19L1, DPY19L3, DPY30, DPYSL2, DRAM1, DRC10, DRC4, DRC9, DRG2, DSC3, DSE, DSN1, DST, DSTN, DSTYK, DTL, DTNB, DTWD1,
DTX3L, DTX4, DTYMK, DUS2, DUS3L, DUSP19, DUSP2, DUSP23, DUSP28, DUSP5, DUSP6, DUT, DVL2, DXO, DYNC1I2, DYNC2H1, DYNC2I1, DYNC2I2, DYNLRB2, DYNLT1, DYRK1A, DYRK2, DYRK3, DZIP1L, DZIP3,
E2F1, E2F2, E2F3, E2F6, E4F1, EBF1, EBP, EBPL, ECE2, ECH1, ECHDC1, ECHDC2, ECI1, ECSIT, EDC3, EDEM1, EDF1, EDRF1, EED, EEF1A1, EEF1AKMT3, EEF1AKMT4, EEF1AKMT4-ECE2, EEF1D, EEF1E1,
EEFSEC, EFCAB6, EFCAB7, EFHB, EFNA4, EFTUD2, EGFR, EHBP1, EHD1, EHD4, EHHADH, EHMT1, EHMT2, EI24, EID1, EIF1, EIF1AD, EIF2AK1, EIF2AK4, EIF2D, EIF2S1, EIF2S2, EIF2S3, EIF3D, EIF3F,
EIF3G, EIF3K, EIF3M, EIF4A1, EIF4E2, EIF4EBP2, EIF4EBP3, EIF4ENIF1, EIF4G1, EIF4G2, EIF5A, EIF5A2, EIPR1, ELAC2, ELAVL1, ELK4, ELL, ELL2, ELMOD3, ELOVL5, ELP1, ELP3, ELP5, EMC1, EMC2,
EMC3, EMD, EME1, EME2, EMG1, EML5, EML6, EMP1, EMSY, EMX1, ENAH, ENDOV, ENO1, ENO2, ENO4, ENOPH1, ENPP1, ENPP3, ENTPD4, ENTPD7, ENTPD8, ENTR1, ENY2, EOLA2, EOMES,
EPB41L4B, EPC1, EPC2, EPCAM, EPG5, EPHA1, EPHB3, EPHB4, EPHB6, EPHX2, EPM2A, EPM2AIP1, EPN1, EPN3, EPRS1, EPS15L1, EPS8, ERAP1, ERBB2, ERBIN, ERCC3, ERCC5, ERCC6L2, ERGIC2, ERH,
ERI1, ERI2, ERICH1, ERP29, ESCO2, ESPL1, ESPN, ESR2, ESRP1, ESRP2, ESYT1, ESYT2, ETF1, ETFA, ETFBKMT, ETV2, ETV6, EWSR1, EXD2, EXO1, EXOC1, EXOC2, EXOC4, EXOG, EXOSC2,
EXOSC3, EXOSC7, EXOSC8, EXOSC9, EXT2, EXTL3, EZH2, EZR, F12, F2RL1, FAABTP, FAAH, FAAP100, FAAP20, FAAP24, FADD, FADS2, FAF1, FAF2, FAIM, FAM110A, FAM111A, FAM114A2, FAM117A, FAM117B,
FAM120A, FAM120AOS, FAM120C, FAM133B, FAM13A, FAM156A, FAM167A, FAM168A, FAM184A, FAM185A, FAM187A, FAM193A, FAM193B, FAM216A, FAM219A, FAM220A, FAM222A, FAM227B, FAM228B, FAM229B, FAM241B, FAM32A, FAM47E, FAM53C, FAM81A,
FAM89A, FAM8A1, FAM91A1, FAN1, FANCA, FANCC, FANCD2, FANCE, FANCG, FANCI, FANCL, FAR1, FARP2, FARSA, FASTK, FASTKD1, FASTKD2, FASTKD4, FAU, FBH1, FBRS, FBXL12, FBXL16, FBXL17, FBXL18,
FBXL5, FBXL9P, FBXO15, FBXO16, FBXO22, FBXO25, FBXO28, FBXO30, FBXO31, FBXO32, FBXO33, FBXO34, FBXO38, FBXO41, FBXO43, FBXO45, FBXO5, FBXO6, FBXW11, FBXW2, FBXW5, FBXW7, FBXW8, FBXW9, FCHO1,
FCHSD2, FDPS, FDX2, FDXACB1, FDXR, FEM1A, FEM1B, FEN1, FER, FFAR4, FGD1, FGD4, FGFR1, FGFR4, FGFRL1, FH, FHIP1A, FIGNL1, FIS1, FITM2, FIZ1, FKBP11, FKBP15, FKBP2, FKBP5,
FKBPL, FKTN, FLAD1, FLT3LG, FMC1, FMN1, FMNL2, FMNL3, FMO5, FMR1, FN3K, FNBP4, FNDC3A, FNTB, FOS, FOSL1, FOXC1, FOXD3, FOXF1, FOXJ1, FOXN2, FOXO1, FOXQ1, FOXRED2, FPGS,
FPGT, FRA10AC1, FRAT1, FRAT2, FRG1, FRMD3, FRMD6, FRS2, FRS3, FRYL, FSCN1, FSD1L, FSIP1, FTH1, FTO, FTSJ1, FTSJ3, FUT8, FUZ, FXR1, FXR2, FYN, FYRD1, FYTTD1, FZD1,
G2E3, G3BP2, GAB1, GABARAP, GABARAPL1, GABARAPL2, GABPB1, GABPB2, GAD1, GADD45A, GAK, GAL3ST1, GALE, GALK2, GALNS, GALNT10, GALNT11, GALNT12, GALNT3, GALNT7, GANAB, GANC, GAR1, GARS1, GART,
GATAD2A, GATB, GATC, GATD1, GATD3B, GBA1, GBF1, GBX1, GCA, GCAT, GCC1, GCC2, GCDH, GCLC, GCLM, GCN1, GCNT1, GCSH, GDA, GDAP1, GDF15, GDF9, GDPD1, GDPD5, GEMIN4,
GEMIN6, GEMIN7, GEMIN8, GET1, GET4, GFI1B, GFM1, GFPT1, GGA1, GGCT, GGCX, GGH, GGPS1, GHDC, GHITM, GID4, GID8, GIGYF2, GINS1, GINS2, GINS3, GINS4, GIPC1, GIT2, GJA3,
GJB4, GK, GLA, GLCE, GLE1, GLI1, GLIPR1L2, GLMN, GLMP, GLOD4, GLT8D1, GLT8D2, GLUD1, GLYCTK, GMCL1, GMDS, GMEB1, GMEB2, GMNN, GMPPB, GNA13, GNAI2, GNAI3, GNAL, GNB5,
GNG10, GNL2, GNL3L, GNPTAB, GNS, GOLGA7, GOLIM4, GOLT1B, GON7, GOPC, GORASP1, GORASP2, GOSR1, GOSR2, GOT1, GPAA1, GPALPP1, GPAM, GPAT3, GPATCH11, GPATCH3, GPATCH4, GPBAR1, GPBP1L1, GPCPD1,
GPD1L, GPD2, GPHN, GPI, GPN1, GPN3, GPNMB, GPR107, GPR137, GPR137C, GPR146, GPR155, GPR157, GPR158, GPR160, GPR176, GPR180, GPR19, GPR21, GPR37, GPRASP3, GPRC5B, GPRC5C, GPSM2, GPT2,
GPX4, GRAMD1A, GRAMD2B, GRHL2, GRHPR, GRIPAP1, GRK4, GRK6, GSAP, GSDMA, GSDMD, GSE1, GSR, GSTCD, GSTM4, GSTO2, GSTZ1, GTF2B, GTF2F1, GTF2H1, GTF2H4, GTF2I, GTF2IRD1, GTF3C3, GTF3C4,
GTF3C6, GTPBP1, GTPBP10, GTPBP3, GTPBP8, GTSE1, GUCD1, GUF1, GUK1, GUSB, GVQW3, GXYLT1, GXYLT2, GYG1, GYS1, GZF1, H2AC11, H2AC20, H2AX, H2AZ1, H2AZ2, H2BC21, H2BC4, H2BC9, H3-3A,
H3C1, H4C1, HACD1, HACE1, HACL1, HACL2, HAGH, HAPSTR1, HARBI1, HARS1, HARS2, HASPIN, HAT1, HAUS1, HAUS2, HAUS4, HAUS5, HAUS8, HAX1, HBP1, HBS1L, HCCS, HCFC2, HCN3, HDAC10,
HDAC2, HDAC4, HDAC5, HDAC6, HDAC8, HDAC9, HDGF, HDHD2, HDLBP, HEATR5B, HEBP2, HECA, HECTD1, HECTD4, HELB, HELLS, HELQ, HEPH, HERC1, HERC4, HERC5, HERPUD2, HEXA, HEXD, HEY2,
HGFAC, HGH1, HHAT, HIBCH, HIF1AN, HIGD2B, HIKESHI, HILPDA, HINFP, HIPK1, HIPK3, HIRA, HJURP, HLCS, HM13, HMBOX1, HMBS, HMCES, HMG20A, HMGA1, HMGB1, HMGB2, HMGCL, HMGCR, HMGCS1,
HMGN2, HMGN4, HMGXB4, HMOX1, HMOX2, HMSD, HNF1A, HNF4G, HNMT, HNRNPA1, HNRNPA3, HNRNPAB, HNRNPC, HNRNPD, HNRNPDL, HNRNPF, HNRNPH1, HNRNPH2, HNRNPL, HNRNPLL, HNRNPU, HNRNPUL1, HOMER1, HOMER2, HOMEZ,
HOOK1, HOOK2, HOXA13, HOXA6, HOXA9, HOXC6, HPS3, HPS5, HPSE, HROB, HS1BP3, HS3ST1, HSBP1, HSD11B2, HSD17B10, HSD17B11, HSD17B14, HSD17B2, HSD17B4, HSF2, HSP90AA1, HSPA1A, HSPA1B, HSPA2, HSPA8,
HSPB6, HSPB9, HSPBP1, HTD2, HTR5A, HTRA2, HTT, HUS1, HUWE1, HYAL2, HYCC1, HYPK, IBA57, ICAM3, ICE2, IDH2, IDH3A, IDH3B, IDH3G, IDI1, IER2, IER3, IER5, IER5L, IFI27L1,
IFI35, IFIH1, IFRD1, IFT122, IFT140, IFT172, IFT22, IFT25, IFT43, IFT52, IFT54, IFT56, IFT80, IGHMBP2, IGLV6-57, IGSF23, IK, IKZF3, IKZF4, IL10RA, IL12A, IL17D, IL17RA, IL17RB, IL17RC,
IL1RAP, IL34, IL4I1, IL4R, IL5, ILF3, IMMP2L, IMPDH1, IMPDH2, INCENP, ING3, ING4, ING5, INKA2, INO80B, INO80B-WBP1, INO80D, INPP1, INPP5F, INSR, INTS12, INTS14, INTS2, INTS6, INTS7,
INTS9, IPO11, IPO13, IPO5, IPO7, IQCC, IQCH, IQCN, IRAK1BP1, IRF1, IRF2BP1, IRF2BPL, IRF8, IRF9, IRX5, ISCA2, ISG15, ISG20, ISG20L2, ISL2, IST1, ISY1, ITFG1, ITGA2B, ITGA3,
ITGA7, ITGAE, ITGAV, ITGB1BP1, ITGB3BP, ITGB8, ITM2B, ITPKA, ITPRID2, ITSN1, IVD, JADE1, JAGN1, JAK3, JARID2, JDP2, JKAMP, JMJD1C, JMJD8, JOSD1, JOSD2, JPT2, JSRP1, JUP, KANK3,
KANSL3, KARS1, KASH5, KAT14, KAT2A, KAT5, KAT6A, KAT7, KAT8, KATNA1, KATNBL1, KAZALD1, KAZN, KBTBD4, KBTBD6, KCNAB2, KCNC3, KCNC4, KCNH2, KCNK1, KCNS3, KCTD1, KCTD10, KCTD14, KCTD16,
KCTD2, KCTD3, KCTD5, KCTD9, KDM1A, KDM1B, KDM2B, KDM4C, KDM4D, KDM5A, KDM5D, KDM7A, KDSR, KGD4, KHDRBS1, KHK, KHNYN, KIAA0040, KIAA0319, KIAA0319L, KIAA0753, KIAA0825, KIAA1143, KIAA1586, KIAA1671,
KIAA1958, KIF11, KIF13B, KIF15, KIF18A, KIF18B, KIF1B, KIF20B, KIF22, KIF23, KIF2A, KIF3B, KIF4A, KIF9, KIN, KLC2, KLF11, KLF13, KLF16, KLF6, KLHDC1, KLHDC10, KLHDC3, KLHDC8B, KLHL18,
KLHL20, KLHL23, KLHL25, KLHL27, KLHL28, KLHL32, KLHL7, KMT2C, KMT5A, KNTC1, KPNA3, KPNB1, KRABD2, KRABD4, KRT2, KRT8, KRTCAP3, KXD1, KYAT1, L3HYPDH, L3MBTL4, LACC1, LACTB, LAD1, LAMA3,
LAMTOR3, LAMTOR5, LANCL1, LANCL2, LAP3, LARP1, LARP1B, LARS2, LBR, LBX2, LCORL, LDAF1, LDB1, LDHA, LDHB, LDLR, LEF1, LEMD3, LENG1, LEO1, LETM1, LGALS4, LGI4, LHB, LHX1,
LIG1, LIG3, LIG4, LIMCH1, LIN52, LIN7C, LINC03040, LINS1, LIPT1, LIPT2, LIX1L, LLGL2, LMAN1, LMAN2L, LMF2, LMNA, LMNB1, LMNTD1, LMNTD2, LMO7, LMTK2, LNP1, LNPEP, LOC730098, LONP2,
LOXL3, LPAR2, LPAR5, LPCAT1, LPCAT2, LPXN, LRBA, LRCH1, LRFN3, LRIG1, LRIG2, LRP10, LRP11, LRP3, LRP6, LRPAP1, LRPPRC, LRR1, LRRC14, LRRC23, LRRC28, LRRC37A3, LRRC41, LRRC42, LRRC45,
LRRC57, LRRC59, LRRC61, LRRC8A, LRRCC1, LRRFIP2, LRRIQ3, LRTOMT, LRWD1, LSG1, LSM1, LSM11, LSM14A, LSM14B, LSM2, LSM4, LSM8, LTAP1, LTBP1, LTBP3, LTN1, LUC7L, LUC7L2, LUC7L3, LUZP1,
LYPD5, LYRM1, LYRM2, LYSMD1, LZTFL1, LZTR1, LZTS3, MACC1, MACO1, MACROD2, MAD1L1, MAD2L1BP, MAD2L2, MADCAM1, MAEA, MAF1, MAFF, MAGI3, MAGOH, MAGOHB, MAIP1, MAK16, MAML3, MAN2A2, MANBA,
MAP1LC3B, MAP2K1, MAP2K2, MAP2K3, MAP2K7, MAP3K11, MAP3K13, MAP3K21, MAP3K3, MAP3K5, MAP3K6, MAP3K8, MAP3K9, MAP4, MAP4K1, MAP4K5, MAPDA, MAPK14, MAPK1IP1L, MAPK6, MAPK7, MAPK8, MAPK8IP2, MAPK8IP3, MAPKAPK3,
MAPKAPK5, MAPRE2, MARCHF2, MARCHF9, MARK2, MARK3, MARK4, MARS1, MARVELD1, MARVELD2, MASP2, MAST1, MAST2, MAST4, MATCAP1, MATCAP2, MATR3, MAU2, MAZ, MBD1, MBD2, MBD4, MBD5, MBD6, MBOAT1,
MBTD1, MCCC1, MCF2L, MCF2L2, MCFD2, MCM10, MCM2, MCM3, MCM3AP, MCM4, MCM5, MCM6, MCM7, MCM8, MCMBP, MCOLN1, MCOLN3, MCRIP2, MCRS1, MCTP2, MDC1, MDFI, MDH1, MDH1B, MDH2,
MDP1, ME3, MEA1, MEAF6, MECR, MED1, MED11, MED13, MED15, MED17, MED20, MED21, MED22, MED23, MED24, MED26, MED29, MED30, MED31, MED6, MED8, MEF2A, MEF2B, MEF2D, MEGF8,
MEGF9, MEIS2, MESD, MEST, MET, METAP1, METTL1, METTL15, METTL17, METTL25B, METTL2A, METTL2B, METTL3, METTL4, METTL9, MEX3A, MEX3D, MFAP1, MFAP3, MFAP3L, MFGE8, MFN1, MFSD11, MFSD8, MGAT1,
MGAT2, MGME1, MGRN1, MIA2, MIA3, MIB1, MIB2, MICAL3, MICB, MICU1, MIDEAS, MIEF1, MIEF2, MIER2, MIF, MIF4GD, MIMS1, MINDY2, MIR9-1HG, MIS18A, MISO1, MITD1, MIX23, MKLN1, MKNK1,
MKRN1, MKS1, MLF2, MLH1, MLLT10, MLPH, MLST8, MLX, MLXIP, MMACHC, MMP28, MMS22L, MNS1, MNT, MOB1A, MOB4, MOCS3, MON1A, MORC2, MORC4, MORF4L1, MORN4, MOSPD3, MPHOSPH6, MPHOSPH9,
MPI, MPIG6B, MPLKIP, MPP2, MPPE1, MRE11, MRM3, MRNIP, MRPL11, MRPL13, MRPL16, MRPL21, MRPL24, MRPL27, MRPL28, MRPL3, MRPL30, MRPL32, MRPL33, MRPL34, MRPL36, MRPL39, MRPL4, MRPL40, MRPL41,
MRPL43, MRPL45, MRPL46, MRPL47, MRPL49, MRPL51, MRPL52, MRPL53, MRPL58, MRPL9, MRPS10, MRPS11, MRPS12, MRPS14, MRPS17, MRPS18A, MRPS18C, MRPS23, MRPS25, MRPS27, MRPS28, MRPS31, MRPS33, MRPS34, MRRF,
MRS2, MRTFA, MRTFB, MRTO4, MS4A8, MSH2, MSH3, MSH5, MSL2, MSL3, MSMO1, MST1R, MSTO1, MSX2, MT1G, MT2A, MTBP, MTCP1, MTERF1, MTERF2, MTERF3, MTERF4, MTF1, MTG1, MTG2
